# ZNF441 (zinc finger protein 441)

Organism: Homo sapiens
Source: ChEA3 tissue library, hematopoietic
Content: genes co-expressed with the factor in samples of this tissue

Co-expressed genes (300):
ALDH7A1P4, NLRP14, TRBV4-1, CTB-33G10.1, RP11-61L23.2, GS1-590J6.2, GYS2, AMY2B, LIMK2, TRAJ49, GDPD4, TGM4, CTD-3148I10.9, ZNF354A, TRBJ2-7, CAMK4, ZBTB2, HNRNPA3P9, ZFAND4, ITGB1BP1, TRAT1, XTBD1, FASTKD3, EVL, OXNAD1,
STAU2, ZNHIT6, AMY1C, NUDCD2, ABCD4, JAK1, APOOP5, MMS22L, KRTAP13-3, ZNF527, CCL3P1, AMYP1, PASK, KCNA3, NAPG, PRADC1P1, SON, IQCN, TSLIG1, CTC-559E9.6, ARSF, ZNF830, RPS7P15, RAPSN, ZNF506,
PCED1B, NLRP5, AFG2A, RP11-10G12.2, RAB11FIP2, WDR43, BEX4, TRBC2, LYRM2, TRAC, SMDT1, PRKX, SLC5A12, RP11-321C24.4, AP000619.6, MRPL14, SIVA1, PDE7B, RP11-235E17.2, RAB22A, ASAP1, GLO1, WWP1P1, PCDHB16, DNAJB4,
DAOA, UQCC6, AC006011.4, PTPN1, PYHIN5P, VDAC1P4, TP53AIP1, RP11-805L22.2, THNSL2, KDM2B, KIAA1549L, RUNDC3B, ITPRIP, STX12, MAP2K6, MED19, RP11-15J10.8, C4BPA, LSM14B, TEX264, IGLVI-63, SSPOP, OR51E2, NBPF2P, KLF2P1,
RP3-399J4.4, PLEKHS1, RP11-462B18.1, WWP1, LONP2, RP11-260N14.1, FBXW12, LLNLF-187D8.1, NLRP8, EFHD1, GSDMB, ASIC4, EAF1, PNMA1, DPM1, GARIN2, AC010886.2, URM1, CTD-2299E8.1, PGF, TRBV4-3, FAM76A, SSX4, SSX4B, INKA2,
HSD11B1L, LRRC58, WRAP73, POLR2D, SPIRE2, SLC5A8, RPL35AP19, PPP1R3E, ST7L, AKAP10, RP11-298A10.1, ALKBH3, MAPK10, AL355480.3, MAPRE1, TIPE2, C1QTNF2, TPM4P1, CCDC38, GRK5, C15orf61, TIAL1, GJD4, TCF7, SLC23A3,
ADAM5, PPIL4, PPP2R5C, KCNQ1, ARHGEF4, WDR93, MYO15A, NBPF19, TANGO6, AS3MT, STRA6, NPM1P12, C10orf143, TVP23C-CDRT4, TTC39A, B3GALT1, NPAS2, AL132640.1, RAB39A, ZNF843, PHC3, LDLRAD1, SMN1, UBL5, EPHB2,
TEKT2, C19orf53, TBC1D3L, PMM2, FBXW10, DMBT1L1, FLT3LG, MAL, OR13I1P, MKRN2OS, TAF7L, SIRT1, PXYLP1, ERCC4, HCN1, ZNF90P3, RP11-473P24.2, GLUD1P3, SLC13A1, ZNF790, RGS9, WIPI2, VIPR2, E2F3P2, CACNB3,
HINT2, OXLD1, RUSC1, ZBTB25, SERTAD4, CBLB, IPO8, ODF2L, MSS51, BMP7, NCCRP1, ACOXL, DCAF4, ZNF92, WWC1, S1PR3, GIMAP7, FMN2, CD3E, LRRC37A5P, TMEM92, TRMT44, SLC2A14, SDHB, RNF181,
GLT8D1, EBF2, LCN12, MAPKAPK5, SAMD7, PDSS2, ARHGEF9, SEC22A, SPMIP5, CSRP3, FAM204A, CCDC27, OSGIN2, BSND, UFL1, GSTCD, RP11-701H24.9, CCNK, MUC20, CTC-543D15.1, CEP162, EPHA10, MOV10L1, TGFB1I1, FBXO40,
PDK1, RP11-459A10.1, FYB1, SOX13, MOBP, RPS27A, KLHL22, ADPRM, ATM, RAB42, GAMT, TMEM221, SRRM1, BOC, CLEC2B, AC145141.1, GRIN2B, LEKR1, FAM163A, ICOS, AC004824.1, AC004824.2, IRF2BPL, TCF25, PDE4D,
EIF1P5, RP11-266I3.1, ACAN, TRHDE, NDE1P2, TNFAIP8, CFL1P1, LINC03042, LRRD1, APOC1P1, RBFOX3, SLCO3A1, SMIM22, G3BP2, KB-1090H4.2, ANKRD16, AEBP2, XKR5, FBXO24, RP11-323I15.2, LEPROTL1, PSMB6, RP11-134E15.2, SHISAL2A, CSRP2
